Organism: Homo sapiens
Source: Rat Genome Database disease ontology annotations
Further genes annotated only to more specific terms: 5423
Evidence codes: IAGP association of genotype and phenotype; IDA direct assay; IEP expression pattern; IMP mutant phenotype; ISO sequence orthology

Genes annotated directly (29):
- IKBKB (inhibitor of nuclear factor kappa B kinase subunit beta): IMP PMID:27367027
- SLCO1B3 (solute carrier organic anion transporter family member 1B3): ISO PMID:25319454
- PCNA (proliferating cell nuclear antigen): disease progression, ISO PMID:11797828
- FGFR2 (fibroblast growth factor receptor 2): IAGP from ClinVar PMID:10067911
- CCNE1 (cyclin E1): disease progression, ISO PMID:11797828
- CHUK (component of inhibitor of nuclear factor kappa B kinase complex): IMP PMID:27367027
- HRAS (HRas proto-oncogene, GTPase): ISO PMID:9142214
- ATM (ATM serine/threonine kinase): ameliorates, ISO PMID:19919837
- GPT (glutamic--pyruvic transaminase): treatment, IEP PMID:22922605
- IKBKG (inhibitor of nuclear factor kappa B kinase regulatory subunit gamma): IMP PMID:27367027
- CDH1 (cadherin 1): ISO PMID:25319454
- ALDH2 (aldehyde dehydrogenase 2 family member): ISO PMID:26150517
- PIK3CA (phosphatidylinositol-4,5-bisphosphate 3-kinase catalytic subunit alpha): susceptibility, ISO PMID:20583210
- IL10 (interleukin 10): IEP PMID:30610790
- CCND1 (cyclin D1): disease progression, ISO PMID:11797828
- CCND2 (cyclin D2): disease progression, IDA PMID:30308939
- JAK2 (Janus kinase 2): severity, IEP PMID:27788478; IMP PMID:27788478
- MAPK14 (mitogen-activated protein kinase 14): exacerbates, ISO PMID:17468757
- CES1 (carboxylesterase 1): treatment, ISO PMID:27523631
- ABCA1 (ATP binding cassette subfamily A member 1): severity, ISO PMID:30580964
- GPT2 (glutamic--pyruvic transaminase 2): treatment, IEP PMID:22922605
- SLCO2B1 (solute carrier organic anion transporter family member 2B1): disease progression, IEP PMID:21625523
- SLCO1B1 (solute carrier organic anion transporter family member 1B1): ISO PMID:25319454 | disease progression, IEP PMID:21625523
- ACOT12 (acyl-CoA thioesterase 12): ISO PMID:2566591
- XRCC1 (X-ray repair cross complementing 1): severity, IEP PMID:30088263
- ABCB11 (ATP binding cassette subfamily B member 11): ISO PMID:29651702
- JAG1 (jagged canonical Notch ligand 1): treatment, ISO PMID:25311838
- KRT18 (keratin 18): severity, ISO PMID:27689336
- SETD2 (SET domain containing 2, histone lysine methyltransferase): IEP PMID:26172293

Disease: liver cancer
A hepatobiliary system cancer that is located in the liver.
Identifier: DOID:3571
Synonyms: ca liver - primary; cancer of liver; hepatic cancer; malignant hepato-biliary neoplasm; malignant neoplasm of liver; malignant neoplasm of liver, not specified as primary or secondary
Parent terms: is a hepatobiliary system cancer; is a endocrine gland cancer; is a Liver Neoplasms
Child terms with annotated genes: liver carcinoma (5423); hepatoblastoma (48); Liver Metastasis (51)
